# PMC8226033-Table 8.XLSX-CC-Up-Unnamed 18

Organism: Homo sapiens
Source: Enrichr library Rummagene signatures
Set type: gene sets mined from supplementary tables of open-access papers
Resource: https://rummagene.com/

Labelled up (87):
- HCFC2 (host cell factor C2)
- ASH2L (ASH2 like, histone lysine methyltransferase complex subunit)
- ZNF507 (zinc finger protein 507)
- SUZ12 (SUZ12 polycomb repressive complex 2 subunit)
- RBBP7 (RB binding protein 7, chromatin remodeling factor)
- REST (RE1 silencing transcription factor)
- KDM6B (lysine demethylase 6B)
- BPTF (bromodomain PHD finger transcription factor)
- SETD1A (SET domain containing 1A, histone lysine methyltransferase)
- ZNF827 (zinc finger protein 827)
- TAF1L (TATA-box binding protein associated factor 1 like)
- HCFC1 (host cell factor C1)
- TAF9 (TATA-box binding protein associated factor 9)
- HDAC2 (histone deacetylase 2)
- TAF4 (TATA-box binding protein associated factor 4)
- ZNF335 (zinc finger protein 335)
- PRMT5 (protein arginine methyltransferase 5)
- CBX5 (chromobox 5)
- PAGR1 (PAXIP1 associated glutamate rich protein 1)
- KANSL1 (KAT8 regulatory NSL complex subunit 1)
- PHF19 (PHD finger protein 19)
- KAT8 (lysine acetyltransferase 8)
- KMT2C (lysine methyltransferase 2C)
- RBBP4 (RB binding protein 4, chromatin remodeling factor)
- EED (embryonic ectoderm development)
- WDR5B (WD repeat domain 5B)
- ZNF462 (zinc finger protein 462)
- DPY30 (dpy-30 histone methyltransferase complex regulatory subunit)
- MGA (MAX dimerization protein MGA)
- TAF1 (TATA-box binding protein associated factor 1)
- KDM5A (lysine demethylase 5A)
- ZNF513 (zinc finger protein 513)
- PRDM4 (PR/SET domain 4)
- PELP1 (proline, glutamate and leucine rich protein 1)
- KDM5C (lysine demethylase 5C)
- E2F6 (E2F transcription factor 6)
- RBBP5 (RB binding protein 5, histone lysine methyltransferase complex subunit)
- TAF7 (TATA-box binding protein associated factor 7)
- PRPF31 (pre-mRNA processing factor 31)
- NCOA6 (nuclear receptor coactivator 6)
- CHD8 (chromodomain helicase DNA binding protein 8)
- USF1 (upstream transcription factor 1)
- KDM4C (lysine demethylase 4C)
- KMT2D (lysine methyltransferase 2D)
- SETD1B (SET domain containing 1B, histone lysine methyltransferase)
- ZFP64 (ZFP64 zinc finger protein)
- KDM4E (lysine demethylase 4E)
- WDR82 (WD repeat domain 82)
- LAS1L (LAS1 like ribosome biogenesis factor)
- PAXIP1 (PAX interacting protein 1)
- KDM4D (lysine demethylase 4D)
- KDM4B (lysine demethylase 4B)
- KDM6A (lysine demethylase 6A)
- JARID2 (jumonji and AT-rich interaction domain containing 2)
- KDM4A (lysine demethylase 4A)
- RUVBL2 (RuvB like AAA ATPase 2)
- UTY (ubiquitously transcribed tetratricopeptide repeat containing, Y-linked)
- POGZ (pogo transposable element derived with ZNF domain)
- CXXC1 (CXXC finger protein 1)
- TEX10 (testis expressed 10)
- TRIM37 (tripartite motif containing 37)
- HDAC9 (histone deacetylase 9)
- AEBP2 (AE binding protein 2)
- ZNF407 (zinc finger protein 407)
- MEN1 (menin 1)
- INO80C (INO80 complex subunit C)
- EZH2 (enhancer of zeste 2 polycomb repressive complex 2 subunit)
- KDM5D (lysine demethylase 5D)
- RNF2 (ring finger protein 2)
- MAX (MYC associated transcriptional regulator X)
- PHF20 (PHD finger protein 20)
- EZH1 (enhancer of zeste 1 polycomb repressive complex 2 subunit)
- RUVBL1 (RuvB like AAA ATPase 1)
- PHF1 (PHD finger protein 1)
- WDR5 (WD repeat domain 5)
- SENP3 (SUMO specific peptidase 3)
- MCRS1 (microspherule protein 1)
- EPOP (elongin BC and polycomb repressive complex 2 associated protein)
- KMT2B (lysine methyltransferase 2B)
- KMT2A (lysine methyltransferase 2A)
- SIRT1 (sirtuin 1)
- PRDM10 (PR/SET domain 10)
- KDM5B (lysine demethylase 5B)
- TAF6 (TATA-box binding protein associated factor 6)
- KDM4F (lysine demethylase 4F (putative))
- ZNF451 (zinc finger protein 451)
- MTF2 (metal response element binding transcription factor 2)

Study: PMC8226033
